MAP3K13 (mitogen-activated protein kinase kinase kinase 13)
Homo sapiens, KEA3, Cheng.PPI library

Content: binding partners compiled by Cheng and colleagues

Interacting proteins (7):
MAPK8IP1, PRDX3, GLO1, STAT3, IKBKB, MAP2K7, HLA-DRB3
